Gene list: amino acid transmembrane transporter activity (GO:0015171)
Species: Drosophila melanogaster
Database: FlyEnrichr library GO Molecular Function 2018
Set type: genes annotated to a Gene Ontology molecular function

Genes (49):
CG5535 Ncc69 CG16700 slif Mal-B2 CG12531 CG13248 CG1698 CG8850 mnd GlyT gb CG8785 ChT Mal-A3 acs CG12773 tadr Mal-A7 CG4991 NKCC List polyph CG4476 Mal-B1
CG30394 Ntl JhI-21 CG7255 CG1628 CG15279 CG13384 Ctns Mal-A5 Mal-A2 CG7888 CG13743 Mal-A6 NAAT1 Mal-A8 mah path CG32079 sbm VGAT Mal-A4 kcc CG1607 Mal-A1
